# AP-3 adaptor complex (GO:0030123)

Organism: Mus musculus
Source: miEAA, GO Annotations indirect mature

microRNAs (19):
mmu-miR-297a-5p, mmu-miR-3062-5p, mmu-miR-369-3p, mmu-miR-882, mmu-miR-216a-5p, mmu-miR-1843a-5p, mmu-miR-374b-5p, mmu-miR-1195, mmu-miR-19b-3p, mmu-miR-3473a, mmu-miR-124-3p, mmu-miR-136-5p, mmu-miR-3089-5p, mmu-miR-185-5p, mmu-miR-17-5p, mmu-miR-15a-5p, mmu-miR-340-5p, mmu-miR-5135, mmu-miR-1943-5p
